GO term: positive regulation of interleukin-1 alpha production
Species: Homo sapiens
Database: Gene Ontology annotations
Description: Any process that activates or increases the frequency, rate, or extent of interleukin-1 alpha production.
Identifier: GO:0032730
Synonyms: positive regulation of IL-1 alpha production; up regulation of interleukin-1 alpha production; up-regulation of interleukin-1 alpha production; upregulation of interleukin-1 alpha production
Parent terms: is a regulation of interleukin-1 alpha production; is a positive regulation of interleukin-1 production
Regulates: positively regulates interleukin-1 alpha production
Aspect: biological process
Evidence codes: IDA direct assay; IEA electronic annotation; IMP mutant phenotype; ISS sequence or structural similarity

Genes annotated directly (5):
- S100A13 (S100 calcium binding protein A13): involved in, IDA PMID:12746488
- NLRP10 (NLR family pyrin domain containing 10): involved in, IMP PMID:28766990
- CALCA (calcitonin related polypeptide alpha): involved in, IDA PMID:16904178
- ISL1 (ISL LIM homeobox 1): involved in, ISS; IEA
- IL16 (interleukin 16): involved in, IDA (occurs in macrophage; part of positive regulation of inflammatory response) PMID:30634164
